Phenotype: cranial neural crest cell
Organism: Danio rerio
Source: ZFIN single-gene phenotypes, by affected structure or process
Aspect: zebrafish anatomy
A cell of the cranial neural crest.
Identifier: ZFA:0009003
Synonyms: cranial neural crest cells
Parent terms: is a neural crest cell; part of cranial neural crest

Genes whose perturbation gives this phenotype (34):
- arl6ip1 (ARL6 interacting reticulophagy regulator 1): (mislocalised) AB + MO1-arl6ip1 ZDB-PUB-120326-14; (mislocalised) AB + MO1-arl6ip1 + MO4-tp53 ZDB-PUB-120326-14
- chd7 (chromodomain helicase DNA binding protein 7): (decreased amount) chd7<ck004a/ck004a> ZDB-PUB-190830-17
- med13b (mediator complex subunit 13b): (mislocalised) AB + MO2-med13b ZDB-PUB-140820-1
- prdm16 (PR domain containing 16): (decreased amount) prdm16<co1006/co1006>; ba2Tg/ba2Tg ZDB-PUB-220225-2
- wnt11f2 (wnt 11, family member 2): (mislocalised ventrally) wnt11f2<tz216/tz216> ZDB-PUB-970210-30; (mislocalised ventrally) wnt11f2<tx226/tx226> ZDB-PUB-970210-30
- dzip1 (DAZ interacting zinc finger protein 1): (mislocalised ventrally) dzip1<ts294e/ts294e> ZDB-PUB-970210-30; (mislocalised ventrally) dzip1<tm79a/tm79a> ZDB-PUB-970210-30
- vgll2a (vestigial-like family member 2a): (decreased amount) WT + MO2-vgll2a ZDB-PUB-110713-55
- foxe1 (forkhead box E1): (decreased distribution) foxe1<rdb2/+> (AB) ZDB-PUB-230331-44; (decreased distribution) foxe1<rdb2/rdb2> (AB) ZDB-PUB-230331-44
- pbx4 (pre-B-cell leukemia transcription factor 4): (mislocalised) pbx4<b557/b557> ZDB-PUB-050513-3
- disp1 (dispatched RND transporter family member 1): (mislocalised ventrally) disp1<tu214/tu214> ZDB-PUB-970210-30; (mislocalised ventrally) disp1<tm15a/tm15a> ZDB-PUB-970210-30; (mislocalised ventrally) disp1<tf18b/tf18b> ZDB-PUB-970210-30; 2 more
- gli2a (GLI family zinc finger 2a): (mislocalised ventrally) gli2a<ty119/ty119> ZDB-PUB-970210-30; (mislocalised ventrally) gli2a<ty17a/ty17a> ZDB-PUB-970210-30
- ip6k2a (inositol hexakisphosphate kinase 2a): (position) vu234Tg + MO1-ip6k2a ZDB-PUB-101101-11
- specc1lb (sperm antigen with calponin homology and coiled-coil domains 1-like b): (mislocalised) zf393Tg + MO2-specc1lb ZDB-PUB-141031-3
- tapt1b (transmembrane anterior posterior transformation 1b): (decreased amount) y1Tg + MO1-tapt1b ZDB-PUB-150916-17; (disorganized) y1Tg + MO1-tapt1b ZDB-PUB-150916-17; (disorganized) y1Tg + CRISPR1-tapt1b ZDB-PUB-150916-17; 1 more
- pax3a (paired box 3a): (decreased amount) WT + MO3-pax3a ZDB-PUB-080422-3
- lrp5 (low density lipoprotein receptor-related protein 5): (decreased distribution) WT + CRISPR1-lrp5 ZDB-PUB-150630-2; (neural crest cell migration decreased process quality) WT + MO3-lrp5 + MO4-lrp5 ZDB-PUB-150630-2; (mislocalised) WT + MO3-lrp5 + MO4-lrp5 ZDB-PUB-150630-2; 10 more
- wnt9a (wingless-type MMTV integration site family, member 9A): (lateralized) TU + MO1-wnt9a ZDB-PUB-101201-5; (dorsal region mislocalised laterally) zf220Tg + MO1-wnt9a (TU) ZDB-PUB-101201-5
- mecom (MDS1 and EVI1 complex locus): (increased amount) mecom<co1005/co1005>; ba2Tg/ba2Tg ZDB-PUB-220225-2
- polr1a (RNA polymerase I subunit A): (decreased amount) polr1a<hi3639Tg/hi3639Tg> ZDB-PUB-150429-13
- pappa2 (pappalysin 2): (decreased amount) WT + MO3-pappa2 + MO4-tp53 ZDB-PUB-140923-23; (decreased amount) WT + MO2-pappa2 + MO4-tp53 ZDB-PUB-140923-23; (decreased amount) WT + MO1-pappa2 + MO4-tp53 ZDB-PUB-140923-23
- b4galt7 (beta-1,4-galactosyltransferase 7): (decreased amount) y1Tg + MO2-b4galt7 (AB) ZDB-PUB-191223-18; (disorganized) y1Tg + MO2-b4galt7 (AB) ZDB-PUB-191223-18
- yap1 (Yes1 associated transcriptional regulator): (mislocalised) AB + MO2-yap1 ZDB-PUB-090429-7
- fscn1a (fascin actin-bundling protein 1a): (cell death increased occurrence) vu234Tg + MO1-fscn1a + MO4-tp53 ZDB-PUB-161224-16; (filopodium decreased length) vu234Tg + MO1-fscn1a + MO4-tp53 ZDB-PUB-161224-16; (filopodium decreased amount) vu234Tg + MO1-fscn1a + MO4-tp53 ZDB-PUB-161224-16
- zfhx4 (zinc finger homeobox 4): (neural crest cell migration decreased process quality) zf4119Tg + MO2-zfhx4 (RW) ZDB-PUB-240926-3; (spatial pattern) zf4119Tg + MO2-zfhx4 (RW) ZDB-PUB-240926-3
- tp53 (tumor protein p53): (apoptotic process decreased process quality) tp53<zdf1/zdf1>; ba2Tg ZDB-PUB-210929-29
- cep41 (centrosomal protein 41): (cell migration delayed) AB + MO1-cep41 ZDB-PUB-190122-11; (cell migration decreased process quality) AB + MO1-cep41 ZDB-PUB-190122-11
- foxh1 (forkhead box H1): (mislocalised ventrally) foxh1<ty68b/ty68b> ZDB-PUB-970210-30
- vwa1 (von Willebrand factor A domain containing 1): (decreased amount) WT + MO1-vwa1 + MO4-tp53 ZDB-PUB-201006-3; (apoptotic process increased process quality) vwa1<pkm101/pkm101>; ba2Tg (TU) ZDB-PUB-230429-51
- hcfc1b (host cell factor C1b): (cell population proliferation decreased process quality) ba2Tg + MO1-hcfc1b + MO4-tp53 ZDB-PUB-141005-7
- alx1 (ALX homeobox 1): (mislocalised) WT + MO1-alx1 ZDB-PUB-121019-16; (mislocalised) ba2Tg + MO1-alx1 ZDB-PUB-121019-16
- pard3ab (par-3 family cell polarity regulator alpha, b): (broadly articulated with cranial neural crest cell) pard3ab<fh305/fh305> ZDB-PUB-140819-6
- gli1 (GLI family zinc finger 1): (mislocalised ventrally) gli1<te370a/te370a> ZDB-PUB-970210-30; (mislocalised ventrally) gli1<ts269/ts269> ZDB-PUB-970210-30; (mislocalised ventrally) gli1<tm276b/tm276b> ZDB-PUB-970210-30
- tln1 (talin 1): (cell population proliferation disrupted) tln1<hi3093Tg/hi3093Tg>; zf595Tg ZDB-PUB-180502-4; (cell population proliferation disrupted) tln1<hi3093Tg/hi3093Tg>; zf393Tg ZDB-PUB-180502-4
- eif3ba (eukaryotic translation initiation factor 3, subunit Ba): (apoptotic) eif3ba<la024215Tg/la024215Tg> ZDB-PUB-130710-52
